Organism: Homo sapiens
Source: HGNC gene groups

Members (22):
PNLIP, LPL, DAGLA, AADAC, MGLL, LIPM, LIPG, LIPA, PNLIPRP3, DAGLB, PNPLA3, LIPE, LIPN, PNLIPRP2, LIPH, PNPLA2, LIPC, CEL, LIPI, LIPF, LIPK, LIPJ

Gene group: Lipases (LIP)
A lipase is an enzyme that catalyzes the hydrolysis of fats (lipids).
Identifier: HGNC group 464
